Phenotype: Hyperplasia of the femoral trochanters
Species: Homo sapiens
Database: Human Phenotype Ontology gene annotations
Identifier: HP:0002822
Synonyms: Hyperplastic femoral trochanters
Parent terms: is a Abnormal femoral neck/head morphology

Genes with this phenotype in their diseases (2):
- B3GALT6 (beta-1,3-galactosyltransferase 6): Ehlers-Danlos syndrome, spondylodysplastic type, 2 (OMIM:615349, 4/4); spondyloepimetaphyseal dysplasia with joint laxity, type 1, with or without fractures (OMIM:271640, 7/7)
- TRPV4 (transient receptor potential cation channel subfamily V member 4): metatropic dysplasia (OMIM:156530)
